GOBP_TISSUE_MORPHOGENESIS
Homo sapiens, MSigDB 2026.2.Hs, GO biological process

tissue morphogenesis

Exact source: GO:0048729

Members (408):
KLF4, STIL, TIE1, TBX3, ARHGAP35, RIPK4, PKP2, CRB2, MTHFR, SETDB2, BMP10, ABL1, GDNF, COL4A1, KRT24, TBX19, SIX4, STARD13, FOXN1, MTOR, RASIP1, TGFB2, ACTC1, GREM1, PODXL,
FERMT1, LHX1, NOTCH2, ATP7A, FGF1, NRP2, HEY2, RREB1, EPHA2, DEAF1, MMRN2, TOR1A, SOX9, SIX2, HES5, TGM3, MDM4, FUZ, MESP1, CEACAM1, NKX2-1, ASB2, VCL, MIR145, RAB10,
KRT37, DLX3, MIR143, TNNT2, SCRIB, STC1, PALS1, FLRT3, TNNI3, ACTA2, KLHL3, MKKS, ITGA3, S1PR1, IFT54, TBX20, KRT9, LIF, ACTB, NRP1, KRT20, FOXE1, TBX18, PLET1, COBL,
MEGF8, MIR16-1, TSC2, TFAP2A, KDF1, KRT17, FKBP1A, DSC1, BRSK2, DCHS1, FIGNL2, FGF8, SNAI1, TGFBR2, ENG, HBEGF, TMEM59L, TTN, GLI2, MAGED1, WNT16, MED1, CARMIL2, NPHP3, SOX10,
KLK14, ARHGAP24, SYNE4, TGFBR1, SIX1, ITGA8, SMAD4, ACTA1, AIRE, IRX3, KRT33A, EGF, CCM2, MESP2, HOXB7, HEYL, DNAAF1, ITGA2, SKI, MYH6, HOXA11, WNT3A, YAP1, DDR1, BMP5,
PAFAH1B1, MYL3, SHH, CASR, RHOB, KRT28, SMAD7, PHLDB2, ROBO1, HES1, TRAF6, TIMELESS, CSNK2B, BBS7, PIK3CD, COL5A1, ITGB1, CTSZ, GATA5, HS3ST3A1, PDCD10, TAF10, ADAM17, ANKRD1, TPM1,
KRT16, WNT11, LIN7C, TBX2, RYR2, CDC42, MYBPC3, SLC39A12, PRICKLE1, SH3BP1, MIR195, NOG, KRT34, GDF2, VASP, PAX8, PKHD1, WNT7A, FERMT2, KRT39, ZDHHC7, MMP2, MIR200C, RHOC, MIR15B,
SOX18, MEF2C, BMP4, GATA4, SPRY1, EYA2, BCL10, ZIC3, DCHS2, FGF10, NOTCH1, POU4F1, SMO, HTN1, KDM2B, CTSH, KRT6A, RHOA, LRG1, GRHL3, MYO9A, NOS3, FOXH1, SOX11, ITGAX,
TCAP, CD151, KRT10, ACTG2, IRX1, CTNND1, GRHL2, TGFBR3, DAG1, RALA, ITGB5, SLIT2, KRT15, NKX2-5, DKK1, INTU, STAT1, PKD1, PDGFA, MYL2, SALL1, FOXD1, KDM6B, ISL1, FOXP1,
MIR150, WNT5A, BRSK1, KRT27, MIR1-1, TMEFF2, ARHGAP12, WNK4, CLASP2, MYC, SEMA3E, AGTR2, BTBD7, APC, SULF1, LCN2, DVL2, VEGFA, LRP2, SCX, ZFPM2, WT1, MSN, SRF, EOMES,
WNT10A, HEY1, SAPCD2, KRT19, TGFB1, ADAMTS12, WDR1, FLG2, BSG, TNNC1, TBXT, WNT7B, IFT122, AGT, APLNR, NPNT, MTSS1, PRKX, KRT71, CSF1R, CD44, SHOX2, SFRP2, NDRG4, FLNA,
KRT40, ADAMTS5, DLL1, RNF207, KRT12, ZFPM1, KRT23, EFEMP2, PHACTR4, ACTG1, NKD1, MYL11, HOXD11, CTNNB1, ACVRL1, PERP, MDK, SIX3, BMPR2, KRT13, SIRT6, CITED1, FOXN4, MICAL2, FGF2,
OPHN1, HGF, WLS, PAX2, PKD2, GREB1L, NRARP, MSGN1, MYLK, MIR21, HS3ST3B1, GREB1, ITGAV, KRT38, FOXC1, AJAP1, MTHFD1L, BBS5, EDNRA, FOLR1, RBPJ, FOXF1, GJA1, IHH, ITGB3,
MMP12, NHERF1, KRT36, IRX2, ARTN, MYH7, STOX1, GATA3, PDPN, DLL4, CAMSAP3, OSR1, KRT25, EHF, TNC, PTEN, LMO4, CLASP1, WDPCP, BMPR1A, ITGB4, PTCH1, BCL2, NRG1, HMGA2,
SEMA4C, PROX1, RHBDF2, WNT5B, CEP290, TNF, RET, MET, MKS1, PRKD2, SMAD2, DLC1, AHDC1, ROBO2, BMP2, PAK1, PLA2G10, SOX8, TBX1, CCDC39, LBX2, MYLK2, VANGL2, ITGA5, ACVR1,
COL3A1, LGR4, DSP, KIF26B, SOX17, KRT33B, DVL1, NOTCH4, CELSR1, KRT14, SNAI2, HAND1, KDR, FGFR2, NKX3-1, TRIM15, TACSTD2, KRT35, GPC3, TCF21, CXCL10, MRTFA, APELA, KRT26, PLXNB2,
KRT31, CCDC40, DNAAF19, MIR221, KRT32, BBS4, MTHFD1, BMP7
